glycogen metabolic process (GO:0005977)
Rattus norvegicus, miEAA, GO Annotations indirect mature

microRNAs (1):
rno-miR-17-5p
